# DNA-directed RNA polymerase I complex (GO:0005736)

Organism: Caenorhabditis elegans
Source: WormEnrichr library GO Cellular Component GeneRIF Predicted zscore
Set type: genes predicted for the term from their co-expression with genes already linked to it

Genes (200):
dog-1, R11D1.1, msh-6, mcd-1, smgl-2, mat-3, cpsf-1, spd-5, swsn-2.2, smc-6, tim-1, sas-1, mus-101, apc-1, ama-1, rha-1, klp-19, snpc-4, ctf-18, pik-1, ubq-1, ubr-5, athp-1, npp-15, hsr-9,
heri-1, top-2, hrpf-2, orc-4, cyk-4, coh-3, smc-4, ppm-1.G, ubr-4, prp-8, set-21, pig-1, capg-1, Y48G1C.8, isw-1, mcm-7, set-5, Y105E8A.21, ego-1, set-24, glh-3, met-2, parg-1, zen-4, sop-3,
phf-10, gip-1, hrpk-2, hcp-4, rrf-3, athp-2, smrd-1, duo-3, npp-6, ddx-17, ndc-80, attf-3, icp-1, htp-3, npp-21, lin-35, dsh-2, drh-3, Y71H2B.5, lex-1, spt-16, scc-1, dna-2, hcf-1, fcd-2,
ccar-1, ulp-2, cdc-5L, mcm-6, mes-4, coh-4, kle-2, Y77E11A.7, mcm-10, npp-14, tam-1, mcm-3, scc-2, cid-1, C16A11.4, syf-1, ani-1, npp-3, emb-4, Y53F4B.9, srgp-1, nop-1, lin-13, citk-2, smg-3,
emb-5, rad-50, Y110A7A.9, bltp-2, cmtr-1, efl-1, rpb-2, lin-49, eftu-2, gsox-1, magu-1, pold-1, msh-2, nefr-1, attf-2, pola-1, spdl-1, bmk-1, let-363, xpo-1, mre-11, teg-4, atm-1, unc-40, rif-1.1,
morc-1, sas-7, ythc-2, mel-28, sftb-1, citk-1, skp-1, gei-6, sep-1, apc-17, bath-2, ddx-19, nmy-2, pole-1, rgr-1, lem-4, T24B8.7, ecps-1, set-2, lin-38, lin-5, zyg-12, C50F2.2, apr-1, ints-7,
tra-2, scc-3, him-17, zyg-9, spt-5, syf-3, smc-5, ppm-1.D, npp-10, cku-70, plk-1, gon-4, sin-3, pfs-2, hcp-2, nfi-1, mut-7, atl-1, rig-4, Y119C1A.1, rad-54.L2, btf-1, mes-3, evl-14, toe-1,
F54B3.1, hcp-6, smc-3, mog-1, cec-6, glel-1, npp-8, snrp-200, polq-1, adr-1, T26A5.2, hcp-1, pcmd-1, gcn-2, mtr-4, hira-1, rod-1, spr-5, him-1, mcm-4, T16G12.6, trr-1, cec-5, sdc-1, aspm-1
